endonucleolytic cleavage to generate mature 3'-end of SSU-rRNA from (SSU-rRNA, 5.8S rRNA, LSU-rRNA)
Xenopus tropicalis, Gene Ontology annotations

Endonucleolytic cleavage at the 3'-end of the SSU-rRNA from an originally tricistronic rRNA transcript that contained the Small Subunit (SSU) rRNA, the 5.8S rRNA, and the Large Subunit (LSU) rRNA in that order from 5' to 3' along the primary transcript, to produce the mature end of the SSU-rRNA.

Identifier: GO:0000461
Parent terms: is a endonucleolytic cleavage of tricistronic rRNA transcript (SSU-rRNA, 5.8S rRNA, LSU-rRNA); is a rRNA 3'-end processing; part of maturation of SSU-rRNA from tricistronic rRNA transcript (SSU-rRNA, 5.8S rRNA, LSU-rRNA)
Aspect: biological process
Evidence codes: IBA biological aspect of ancestor

Genes annotated directly (1):
- rps21 (ribosomal protein S21): involved in, IBA
